Disease: skin disease
Species: Mus musculus
Database: Rat Genome Database disease ontology annotations
Description: An integumentary system disease that is located in skin.
Identifier: DOID:37
Synonyms: dermatoses; dermatosis; genodermatosis; skin and subcutaneous tissue disease; skin diseases; skin disorder
Parent terms: is a sensory system disease; is a integumentary system disease; is a Skin and Connective Tissue Diseases
Child terms with annotated genes: cutaneous lupus erythematosus (14); exanthem (32); Birt-Hogg-Dube syndrome (3); tyrosinemia type II (1); multiple cutaneous and mucosal venous malformations (2); autoimmune disease of skin and connective tissue (211); epidermal nevus (11); C syndrome (1); Frank-Ter Haar syndrome (1); pigmentation disease (351); dermatomyositis (41); filariasis (7); allergic cutaneous vasculitis (1); granulomatosis with polyangiitis (10); sweat gland disease (224); keratosis (171); reactive cutaneous fibrous lesion (24); dermatitis (468); facial dermatosis (2); scalp dermatosis (8); lipomatosis (12); photosensitivity disease (29); breast disease (7508); mastocytosis (9); nail disease (78); hair disease (319); mongolian spot (14); eyelid disease (301); localized scleroderma (13); chronic ulcer of skin (47); rosacea (4); BOCKENHEIMER SYNDROME (1); Infectious Skin Diseases (208); Acneiform Eruptions (63); Skin Abnormalities (415); Metabolic Skin Diseases (53); Eczematous Skin Diseases (317); Skin Neoplasms (418); Dermal Fibrosis (3); Pruritus (28); Ectodermal Dysplasia-Skin Fragility Syndrome (1); Erythema (83); Genetic Skin Diseases (726); Foot Diseases (19); Prurigo (1); MASS Syndrome (2); Nephrogenic Fibrosing Dermopathy (6); Papulosquamous Skin Diseases (167); XEROSIS AND GROWTH FAILURE WITH IMMUNE AND PULMONARY DYSFUNCTION SYNDROME (1); sebaceous gland disease (42); vascular skin disease (176); hemorrhoid (1)
Further genes annotated only to more specific terms: 8340
Evidence codes: EXP inferred from experiment; IAGP association of genotype and phenotype; IMP mutant phenotype; ISO sequence orthology

Genes annotated directly (71):
- Akap9 (A kinase anchor protein 9): ISO from CTD PMID:16835338
- Alox12 (arachidonate 12-lipoxygenase): ISO from CTD PMID:22533443
- Apba2 (amyloid beta precursor protein binding family A member 2): ISO from CTD PMID:28720099
- As3mt (arsenite methyltransferase): ISO from CTD PMID:39828879
- Atxn7 (ataxin 7): ISO from CTD PMID:16835338
- Ccl20 (C-C motif chemokine ligand 20): ISO from CTD PMID:16835338
- Ccl4 (C-C motif chemokine ligand 4): ISO from CTD PMID:16835338
- Ccrl2 (C-C motif chemokine receptor-like 2): ISO from CTD PMID:16835338
- Cd44 (CD44 antigen): ISO from CTD PMID:16835338
- Cd83 (CD83 antigen): ISO from CTD PMID:16835338
- Cxcl2 (C-X-C motif chemokine ligand 2): ISO from CTD PMID:16835338
- Ercc2 (excision repair cross-complementing rodent repair deficiency, complementation group 2): ISO from CTD PMID:17050553 | susceptibility, ISO PMID:19834688
- Fgfr2 (fibroblast growth factor receptor 2): ISO from CTD PMID:22533443
- Fyn (Fyn proto-oncogene, Src family tyrosine kinase): IAGP from MouseDO
- Gadd45b (growth arrest and DNA-damage-inducible 45 beta): ISO from CTD PMID:16835338
- Galntl5 (UDP-N-acetyl-alpha-D-galactosamine:polypeptide N-acetylgalactosaminyltransferase-like 5): ISO from CTD PMID:28720099
- Gjb3 (gap junction protein, beta 3): ISO from CTD PMID:16372802
- Golga4 (golgin A4): ISO from CTD PMID:16835338
- Gstm1 (glutathione S-transferase, mu 1): ISO from CTD PMID:16353154
- Gsto1 (glutathione S-transferase omega 1): ISO from CTD PMID:17548696
- Hspa1b (heat shock protein family A (Hsp70) member 1B): ISO from CTD PMID:16835338
- Id2 (inhibitor of DNA binding 2): ISO from CTD PMID:16835338
- Ier3 (immediate early response 3): ISO from CTD PMID:16835338
- Ifna2 (interferon alpha 2): ISO from CTD PMID:12620292
- Il10 (interleukin 10): ISO PMID:21357384 | severity, ISO PMID:21357384 | susceptibility, ISO PMID:21357384
- Il1a (interleukin 1 alpha): IMP PMID:8524866; ISO from CTD PMID:16835338
- Il1b (interleukin 1 beta): ISO from CTD PMID:16835338
- Il1r1 (interleukin 1 receptor, type I): ISO from CTD PMID:22533443
- Il1rn (interleukin 1 receptor antagonist): ISO from CTD PMID:16835338
- Il6 (interleukin 6): ISO from CTD PMID:22533443
- Inpp5a (inositol polyphosphate-5-phosphatase A): ISO from CTD PMID:25759212
- Kcnj2 (potassium inwardly-rectifying channel, subfamily J, member 2): ISO from CTD PMID:16835338
- Kl (klotho): ISO from CTD PMID:9363890
- Minpp1 (multiple inositol polyphosphate histidine phosphatase 1): ISO from CTD PMID:16835338
- Mmp21 (matrix metallopeptidase 21): ISO from CTD PMID:16984259
- Mthfr (methylenetetrahydrofolate reductase): ISO from CTD PMID:17548696
- N4bp2l2 (NEDD4 binding protein 2-like 2): ISO from CTD PMID:16835338
- Ndufb8 (NADH:ubiquinone oxidoreductase subunit B8): ISO from CTD PMID:16835338
- Nr4a2 (nuclear receptor subfamily 4, group A, member 2): ISO from CTD PMID:16835338
- Ogg1 (8-oxoguanine DNA-glycosylase 1): ISO from CTD PMID:16759981
- Or5j3 (olfactory receptor family 5 subfamily J member 3): ISO from CTD PMID:28720099
- Pde4b (phosphodiesterase 4B, cAMP specific): ISO from CTD PMID:16835338
- Peli1 (pellino 1): ISO from CTD PMID:16835338
- Pfkfb3 (6-phosphofructo-2-kinase/fructose-2,6-biphosphatase 3): ISO from CTD PMID:16835338
- Pias1 (protein inhibitor of activated STAT 1): ISO from CTD PMID:16835338
- Prss8 (serine protease 8 (prostasin)): ISO from CTD PMID:22705055
- Pten (phosphatase and tensin homolog): ISO from CTD PMID:19321504
- Ptgs2 (prostaglandin-endoperoxide synthase 2): ISO from CTD PMID:15451306
- Ptx3 (pentraxin related gene): ISO from CTD PMID:16835338
- Rfx3 (regulatory factor X, 3 (influences HLA class II expression)): ISO from CTD PMID:16835338
- Rgs1 (regulator of G-protein signaling 1): ISO from CTD PMID:16835338
- Rufy3 (RUN and FYVE domain containing 3): ISO from CTD PMID:16835338
- Scd1 (stearoyl-Coenzyme A desaturase 1): EXP from CTD PMID:21661758
- Sfpq (splicing factor proline/glutamine rich (polypyrimidine tract binding protein associated)): ISO from CTD PMID:16835338
- Sgcz (sarcoglycan zeta): ISO from CTD PMID:28720099
- Skil (SKI-like proto-oncogene): ISO from CTD PMID:16835338
- Sod2 (superoxide dismutase 2, mitochondrial): ISO from CTD PMID:16835338
- Sox18 (SRY (sex determining region Y)-box 18): ISO from CTD PMID:16835338
- Srp68 (signal recognition particle 68): ISO from CTD PMID:16835338
- Ssbp1 (single-stranded DNA binding protein 1): ISO from CTD PMID:16835338
- Taf1d (TATA-box binding protein associated factor, RNA polymerase I, D): ISO from CTD PMID:16835338
- Tnf (tumor necrosis factor): ISO from CTD PMID:16835338 | severity, ISO PMID:21357384 | susceptibility, ISO PMID:21357384
- Tnfaip6 (tumor necrosis factor alpha induced protein 6): ISO from CTD PMID:16835338
- Tnik (TRAF2 and NCK interacting kinase): ISO from CTD PMID:16835338
- Tra2a (transformer 2 alpha): ISO from CTD PMID:16835338
- Trappc10 (trafficking protein particle complex 10): ISO from CTD PMID:16835338
- Ube2e1 (ubiquitin-conjugating enzyme E2E 1): ISO from CTD PMID:16835338
- Uso1 (USO1 vesicle docking factor): ISO from CTD PMID:16835338
- Usp13 (ubiquitin specific peptidase 13 (isopeptidase T-3)): ISO from CTD PMID:16835338
- Zfand6 (zinc finger, AN1-type domain 6): ISO from CTD PMID:16835338
- Zfp267 (zinc finger protein 267): ISO from CTD PMID:16835338
